Organism: Xenopus laevis
Source: Gene Ontology annotations
Aspect: biological process
Evidence codes: IEA electronic annotation

Genes annotated directly (2):
- trim8.L (tripartite motif containing 8 L homeolog): acts upstream of or within, IEA
- trim8.S (tripartite motif containing 8 S homeolog): acts upstream of or within, IEA

GO term: suppression of viral release by host
A process in which a host organism stops, prevents or reduces the frequency, rate or extent of the release of a virus with which it is infected, from its cells.
Identifier: GO:0044790
Synonyms: down regulation of release of virus from host; down regulation of viral exit; down regulation of viral release; down regulation of viral release from host cell; down regulation of viral shedding; down-regulation of release of virus from host
Parent terms: is a defense response to virus
